# hlf

Organism: Homo sapiens
Source: Harmonizome dataset GeneRIF Biological Term Annotations
Set type: biological term
Association: gene-biological term associations from literature-supported statements describing functions of genes
Measurement: association by literature curation

hepatic leukemia factor. This gene encodes a member of the proline and acidic-rich (PAR) protein family, a subset of the bZIP transcription factors. The encoded protein forms homodimers or heterodimers with other PAR family members and binds sequence-specific promoter elements to activate transcription. Chromosomal translocations fusing portions of this gene with the E2A gene cause a subset of childhood B-lineage acute lymphoid leukemias. Alternatively spliced transcript variants have been described, but their biological validity has not been determined. [provided by RefSeq, Jul 2008] (NCBI Entrez Gene Database, 3131)

Genes (6):
- LTF (lactotransferrin)
- BRS3 (bombesin receptor subtype 3)
- HLF (HLF transcription factor, PAR bZIP family member)
- TGFB1 (transforming growth factor beta 1)
- ARNT (aryl hydrocarbon receptor nuclear translocator)
- GPC3 (glypican 3)
